Organism: Homo sapiens
Source: DISEASES (Jensen lab), knowledge channel; confidence from 1 to 5

Genes annotated directly (2):
- EXT1 (exostosin glycosyltransferase 1): confidence 5, MedlinePlus | confidence 4, UniProtKB-KW
- EXT2 (exostosin glycosyltransferase 2): confidence 5, MedlinePlus | confidence 4, UniProtKB-KW

Term: ICD10:M2
